GO term: lymph circulation
Species: Rattus norvegicus
Database: Gene Ontology annotations
Description: The flow of lymph through the body of an animal.
Identifier: GO:0003017
Parent terms: is a circulatory system process
Aspect: biological process
Evidence codes: ISO sequence orthology

Genes annotated directly (2):
- Heg1 (heart development protein with EGF-like domains 1): acts upstream of or within, ISO
- Svep1 (sushi, von Willebrand factor type A, EGF and pentraxin domain containing 1): acts upstream of or within, ISO
